RORC (RAR related orphan receptor C)
Homo sapiens, ChEA3 tissue library, lung

Content: genes co-expressed with the factor in samples of this tissue

Co-expressed genes (300):
LINGO4, SELENBP1, ATP2C2, SGPP2, MUC1, PRKAB1, MBIP, NKX2-1, AHCYL2, NAPSA, TMEM125, TMPRSS2, SFTA3, PARM1, GPD1L, ADGRF5, AQP3, C1orf116, CTSH, C2CD4D, SLC34A2, RASD1, MYO5C, ILDR1, HOPX,
ST3GAL5, SACK1E, PCDH20, SOWAHB, B4GALNT3, CGN, CXCL17, FOLR1, MPZL2, PPP1R13B, CDC50B, DUSP6, USP54, ST6GALNAC1, RP11-98L5.4, IRF2BP2, SFTA2, ARSD, UNC13B, TTC39A, ITGB6, MPP7, CAT, SLC15A2, RNASE1,
RAB17, OCLN, AC007325.2, TMEM163, MAOA, HLF, LRIG1, ACSL5, SUSD2, SDC1, C4BPA, SFTPD, ANKRD65, NR3C2, TCEA3, PIGR, GDF15, CACNA2D2, FMO5, PPP2R5A, MMP28, IRX5, KCNS3, RNF145, UBE2Q2P12,
B3GNT8, SCNN1A, TXNDC11, ATP11A, CYB561, ESRP2, SCEL, PRR15L, LPIN2, CRY2, PRKCZ, ZNF204P, SNX25, TIMM9P1, LFNG, SCNN1B, MFSD6L, SLC26A9, SATB1, AGR3, FAM20A, LPCAT1, RAB40C, ATP1B1, TAPT1,
XBP1, UBL3, CYP2B7P, SLC44A4, MUC15, ATP8A1, SLC22A31, SPINT1, RASGRF1, KIAA0319L, VN1R20P, CYP4X1, ZNF385B, SCTR, CRTAC1, IRX3, TRIM8, CEBPA, GPR160, ARRDC2, CDKL2, AC131056.6, ACSS1, TMEM87A, MSLN,
FNIP2, SORBS2, EFCAB14, PRSS8, FES, FUT3, TSPAN13, LRRK2, MYO1D, B3GNT7, STARD10, BICDL2, TJP3, C2, ARFGEF3, SDC4, FHDC1, ABCA3, MCL1, MYO6, SNX30, VWA2, CNKSR1, SH3YL1, GPC4,
SFTPB, SPRY1, SLC39A8, MECOM, RPS6KA1, FAAH, GPRC5C, PLA2G4F, DUOX1, ZNF750, SFTPA1, LAMP3, CADPS2, GRAMD4, DRAM1, CYB5A, GNA14, TRAPPC2P7, CLDN18, DHCR24, HSD17B6, FCHO2, TMC6, PLXNB2, NPC2,
CAPN8, RAB11FIP1, TMEM243, C9orf152, RHOBTB2, RP11-216L13.16, SLC46A2, ATP13A4, CDS1, LGI3, PDZD2, FAM184A, RBM47, NDNF, TMEM63A, ACADL, CYP4Z1, SLC27A3, CYP4B1, RP11-649E7.8, FUCA1, HOXD1, MAGI3, ALOX15B, ARHGEF38,
SNRPGP6, DBIP1, RP1-232L24.1, SECISBP2L, HID1, TCIM, TMEM63B, CBX7, IFITM5, HNMT, EZR, HPN, LMO7, SHROOM3, CGNL1, CLIC6, DOCK9, SLCO4C1, PEBP4, JTB, RP11-437B10.1, F11R, DUOXA1, ROS1, POGZ,
NOD1, IL6R, HSD17B11, DUSP16, STAT3, JUND, IRX2, TNFRSF4, GSAP, MTARC2, CFI, WSB1, RGL3, S100A14, CHKB, ENPP5, TMEM50B, CTSO, CCDC186, EDEM1, STEAP4, STAT6, PRKAR1A, CLIC2, CERS4,
NPNT, SLPI, CAPN9, PRDM16, THNSL2, PER1, COL4A3, RPS6KA2, GOLPH3L, AQP4, NEBL, RASSF7, MALL, SUSD6, FOXA1, AHR, PRODH, RALGAPA2, AKAP13, MKNK2, AC234582.1, FOS, WFDC2, ENTREP1, SERPINA1,
C4A, SLC1A1, TMEM59, KIF13B, RP4-801G22.2, SDR16C5, ERN2, SHE, ELAPOR2, TNFRSF14, ITPR3, EPB41L5, ENTPD3, BCAM, ANK3, ZBTB42, HSD17B4, KCNK5, C3, BHLHE40, MYLIP, SLC37A1, ZMAT1, GRAMD2A, MMP15
